Disease: spermatogenic failure 43
Species: Xenopus tropicalis
Database: Alliance of Genome Resources disease annotations
Description: A spermatogenic failure characterized by multiple morphologic abnormalities of the flagella resulting in absence of forward motility in spermatozoa and infertility that has material basis in homozygous or compound heterozygous mutation in the SPEF2 gene on chromosome 5p13.2.
Identifier: DOID:0111917
Synonyms: SPEF2-RELATED CONDITION; SPGF43
Parent terms: is a autosomal recessive disease; is a spermatogenic failure
Evidence codes: IEA electronic annotation

Associated genes (1):
- spef2 (sperm flagellar 2): implicated via orthology, IEA based on SPEF2 (Hsa)
